Organism: Canis lupus familiaris
Source: Gene Ontology annotations
Aspect: molecular function
Evidence codes: IBA biological aspect of ancestor; IEA electronic annotation

Genes annotated directly (6):
- SLC1A4 (solute carrier family 1 member 4): enables, IEA
- SLC36A1 (solute carrier family 36 member 1): enables, IEA
- SLC36A2 (solute carrier family 36 member 2): enables, IBA; IEA
- SLC36A4 (solute carrier family 36 member 4): enables, IBA; IEA
- SLC6A20 (solute carrier family 6 member 20): enables, IBA; IEA
- SLC6A7 (solute carrier family 6 member 7): enables, IEA

GO term: L-proline transmembrane transporter activity
Enables the transfer of L-proline from one side of a membrane to the other. L-proline is pyrrolidine-2-carboxylic acid.
Identifier: GO:0015193
Parent terms: is a neutral L-amino acid transmembrane transporter activity; is a L-amino acid transmembrane transporter activity
